Organism: Saccharomyces cerevisiae S288C
Source: Gene Ontology annotations
Aspect: biological process
Evidence codes: IBA biological aspect of ancestor; IGI genetic interaction; IMP mutant phenotype

Genes annotated directly (7):
- CDC28 (cyclin-dependent serine/threonine-protein kinase CDC28): involved in, IGI with SAE2 PMID:20150422
- DNA2 (bifunctional ATP-dependent DNA helicase/ssDNA endodeoxyribonuclease DNA2): involved in, IGI with DMC1 PMID:20150422; IGI with PIF1 PMID:20150422
- EXO1 (Rad2 family nuclease EXO1): involved in, IGI with DMC1 PMID:20150422
- FUN30 (DNA-dependent ATPase FUN30): involved in, IGI with EXO1 (part of double-strand break repair involved in meiotic recombination) PMID:39613969; IMP (part of double-strand break repair involved in meiotic recombination) PMID:39613969
- SAE2 (ssDNA endodeoxyribonuclease SAE2): involved in, IGI with CDC28 PMID:20150422; IMP PMID:9215888
- SGS1 (ATP-dependent DNA helicase SGS1): involved in, IGI with DMC1 PMID:20150422; IGI with EXO1 PMID:20150422
- SPO11 (DNA topoisomerase (ATP-hydrolyzing)): involved in, IBA

GO term: meiotic DNA double-strand break processing
The cell cycle process in which the 5' to 3' exonucleolytic resection of the DNA at the site of the break to form a 3' single-strand DNA overhang occurs. This takes place during meiosis.
Identifier: GO:0000706
Parent terms: is a DNA double-strand break processing; is a meiotic cell cycle process
